ligand-activated rna polymerase ii transcription factor binding transcription factor activity
Homo sapiens, Harmonizome dataset GO Molecular Function Annotations 2015

Combining with a signal and transmitting the signal to the transcriptional machinery by interacting selectively and non-covalently with an RNA polymerase II transcription factor, which may be a single protein or a complex, in order to modulate transcription. For example, some steroid hormone receptors bind to transcription factor complexes to regulate transcription of genes whose promoters do not contain hormone response elements. (Gene Ontology, GO_0038049)

Link: http://amigo.geneontology.org/amigo/term/GO:0038049
Set type: molecular function

Genes (2):
NOTCH2 NR3C1
